Sec62/Sec63 complex
Drosophila melanogaster, Gene Ontology annotations

A protein complex involved in the posttranslational targeting of proteins to the ER. In yeast, it is a tetrameric complex consisting of Sec62p, Sec63p, Sec71p and Sec72p.

Identifier: GO:0031207
Synonyms: ER protein translocation subcomplex; Sec62/63 complex
Parent terms: is a membrane protein complex; is a endoplasmic reticulum protein-containing complex; part of endoplasmic reticulum Sec complex
Aspect: cellular component
Evidence codes: IBA biological aspect of ancestor; IGI genetic interaction; NAS non-traceable author statement

Genes annotated directly (3):
- Sec63 (Secretory 63): part of, NAS PMID:15901661; IBA
- Sec71 (Secretory 71): part of, NAS PMID:15901661
- Trp1 (Translocation protein 1): part of, NAS PMID:15901661; IGI with SGD:S000006015 PMID:7957091
